smc
Homo sapiens, Harmonizome dataset GeneRIF Biological Term Annotations

Set type: biological term
Association: gene-biological term associations from literature-supported statements describing functions of genes
Measurement: association by literature curation

Genes (70):
- SHC1 (SHC adaptor protein 1)
- SP1 (Sp1 transcription factor)
- SF1 (splicing factor 1)
- SIRT1 (sirtuin 1)
- PRKG1 (protein kinase cGMP-dependent 1)
- OLR1 (oxidized low density lipoprotein receptor 1)
- FURIN (furin, paired basic amino acid cleaving enzyme)
- TLR4 (toll like receptor 4)
- EDN1 (endothelin 1)
- S100A12 (S100 calcium binding protein A12)
- VTN (vitronectin)
- MIR143 (microRNA 143)
- BMP2 (bone morphogenetic protein 2)
- NR4A1 (nuclear receptor subfamily 4 group A member 1)
- SMC5 (structural maintenance of chromosomes 5)
- ESR2 (estrogen receptor 2)
- NAMPT (nicotinamide phosphoribosyltransferase)
- CDK5RAP2 (CDK5 regulatory subunit associated protein 2)
- ACE (angiotensin I converting enzyme)
- KCNMB1 (potassium calcium-activated channel subfamily M regulatory beta subunit 1)
- ESR1 (estrogen receptor 1)
- PARP1 (poly(ADP-ribose) polymerase 1)
- F2R (coagulation factor II thrombin receptor)
- NOTCH1 (notch receptor 1)
- SRF (serum response factor)
- PTGIR (prostaglandin I2 receptor)
- AGER (advanced glycosylation end-product specific receptor)
- CLEC11A (C-type lectin domain containing 11A)
- MED28 (mediator complex subunit 28)
- NGFR (nerve growth factor receptor)
- DNMT3A (DNA methyltransferase 3 alpha)
- PCSK5 (proprotein convertase subtilisin/kexin type 5)
- SMC6 (structural maintenance of chromosomes 6)
- MYOCD (myocardin)
- TNFSF11 (TNF superfamily member 11)
- MMP14 (matrix metallopeptidase 14)
- PGR (progesterone receptor)
- PCSK7 (proprotein convertase subtilisin/kexin type 7)
- RETN (resistin)
- KCNA5 (potassium voltage-gated channel subfamily A member 5)
- KLF2 (KLF transcription factor 2)
- CX3CR1 (C-X3-C motif chemokine receptor 1)
- TGFB1 (transforming growth factor beta 1)
- STAT3 (signal transducer and activator of transcription 3)
- ABCC4 (ATP binding cassette subfamily C member 4 (PEL blood group))
- IGF2R (insulin like growth factor 2 receptor)
- NFATC1 (nuclear factor of activated T cells 1)
- CX3CL1 (C-X3-C motif chemokine ligand 1)
- DYM (dymeclin)
- KIT (KIT proto-oncogene, receptor tyrosine kinase)
- CTH (cystathionine gamma-lyase)
- KCNB1 (potassium voltage-gated channel subfamily B member 1)
- CREG1 (cellular repressor of E1A stimulated genes 1)
- CLU (clusterin)
- NTN1 (netrin 1)
- MSX2 (msh homeobox 2)
- FGF2 (fibroblast growth factor 2)
- EP300 (EP300 lysine acetyltransferase)
- F3 (coagulation factor III, tissue factor)
- MIR145 (microRNA 145)
- CCNA2 (cyclin A2)
- LPP (LIM domain containing preferred translocation partner in lipoma)
- GNAI1 (G protein subunit alpha i1)
- F7 (coagulation factor VII)
- UNC5B (unc-5 netrin receptor B)
- OSM (oncostatin M)
- MIR126 (microRNA 126)
- F2RL2 (coagulation factor II thrombin receptor like 2)
- SORT1 (sortilin 1)
- CDK2 (cyclin dependent kinase 2)
